Sox17 (SRY (sex determining region Y)-box 17)
Mus musculus, DoRothEA, low-confidence levels D and E

Confidence scale: A (highest, curated) to E (lowest, predicted from motifs or co-expression)

Confidence E, negative mode of regulation (5):
- Csnk1a1 (casein kinase 1, alpha 1)
- Fn1 (fibronectin 1)
- Macc1 (metastasis associated in colon cancer 1)
- Nfat5 (nuclear factor of activated T cells 5)
- Serbp1 (serpine1 mRNA binding protein 1)

Confidence E, positive mode of regulation (1059):
Zfp532, Serpinb6a, Agtr1b, Pde11a, Trak1, Flt4, Wscd2, Nox1, Phyhipl, Pde4dip, H2ac1, Nmt2, Tm4sf1, Ackr1, Nudt18, Epas1, Cct8l1, Vwa1, Bzw2, Tor4a, Ntpcr, Stau2, Myh7b, Rufy4, Sulf2,
Or4x13, Tcim, Clec4g, Bex6, Kcnt2, Prokr2, Wnt6, Hbegf, Acot11, Npsr1, Il33, Plppr1, Cldn5, Sema6d, Slc30a3, Rasd1, Atad1, Adnp, Ppp1r15a, Galnt18, Prag1, Sgca, Serpina1b, Snrnp48, Tie1,
Nr1h4, Agxt2, Ccdc88b, C87414, Adamts9, Tgif1, Tfdp2, Or5a21, Pramel5, Bcl2l1, Gja5, Svil, Stag3, Lhx6, Cd93, Lpp, Dhx33, BC035947, Gnb4, Cenpo, Pitpnm3, Maml1, Gramd2a, Or4x6, Liat1,
Hmgcr, Nedd9, Taar2, F2rl3, Or2f2, Krt34, Ankrd28, Or7a36, Dnajc28, Ambra1, Mamld1, Plekha6, Galc, Sp3, Pcnx3, Fen1, Vwa3b, Pde4a, Lhfp, Abhd17a, Epb41, Fgb, Luc7l2, Mcf2l, Mvd,
Zbtb7c, Ranbp17, Or4x11, Dusp5, Lrrc52, Lmna, Mbp, Ppp1r18, Prkab1, Slc17a3, Eng, Chit1, 2310057J18Rik, Irf4, Adora3, Ebf3, Agtr1a, Tinagl1, Mvp, Pag1, Pcdha6, Matn3, Axin2, Tmem92, Ptges2,
Rnf111, Kif23, Stc1, Ceacam15, Snx10, Serpinb6c, Sohlh2, Scarf2, Myo1c, Dhx36, Taf13, Sema6b, Mmrn2, BC080695, Nlrc5, Ushbp1, Jam2, Tmem88, Tox, Nrip1, Eml5, Tamalin, Ifitm2, Nrarp, Smu1,
Galntl5, Gba2, Apold1, Mctp1, Myt1l, Slc35g2, Scd4, Igfbp4, Pglyrp2, Lrrn4, Fignl1, Or7a40, Nfatc1, 2410004B18Rik, Cpb2, Ppara, Or5b106, Sema5b, Shisa3, Plekhg3, Brip1, Pdzd2, Slc26a4, Sh2b2, Pramel48,
Fgd5, Sash1, Myo15a, Zfp800, Apol10b, Mpp7, Pramel16, Csf1r, Rhoj, Serpina1c, Acot9, Cyp4f18, D1Pas1, Ufd1, Dock5, Pramel4, Fkbp10, Atg2b, Padi1, Col1a2, Kif1a, Slc12a4, Snrnp70, Fsbp, Fance,
Tal1, Adam28, Naaladl2, Rassf5, Arhgef39, Mtdh, Ptk2, Ddx3x, Prkcz, Alx1, Actbl2, Slc26a8, Sdhd, Kif2c, Or5b105, Aqp1, Plbd2, Or5b96, Epc2, Txlnb, Pramel14, Ppp3ca, Slc39a14, Traf3ip2, Ptpn4,
Rhob, Hyi, Rab6b, Slc9c1, Rundc3b, Homer3, Sstr1, Rttn, Tenm3, Adpgk, Apol9b, Opalin, Cul2, Mgam2-ps, Grwd1, Mt4, Nrep, Gstcd, Igfbp7, Ubap2, Bmi1, Egflam, Btk, Fbl, Epb41l4a,
Zfp287, Slc25a5, Tanc1, Nup93, Sp6, Pik3r3, Gdpd4, Arhgef15, Nup43, Ttll4, Gss, Pramel15, Eps8, Serf2, Ifitm7, Clk3, Kcnj1, Slx9, Insl5, Cmpk1, Cd34, Col25a1, Hectd4, Rab9b, Mycbp2,
Glis2, Srpx, Serpinb6b, Or5b107, Adora2a, Ca6, Mettl4, Hey1, Gucy1a2, Krt6a, Tnk2, Rgs8, Stx11, Zkscan6, Tnfaip1, Sel1l2, Tmem185a, Tmem94, Tmem231, Crybb1, Slco5a1, Mn1, Sort1, Emcn, Dtx1,
Ifitm3, Ralgapa2, Pld2, Mcam, Adamts1, Hnf4a, Ramp3, Sec24b, Steap4, Zfp94, Pisd, Nova2, Ly6g6c, Clec4d, Lox, Cfap61, Or5b104, Ngf, Ptprs, Cplx1, Tomm20l, Sele, Icam2, Syt6, Gadd45b,
Cnn3, Arhgef16, Cdc45, Insm1, Timm8b, Idh3g, Arhgef7, Jag2, Aup1, Arhgap31, Zmym5, Abcf2, Card6, Unc119b, Sema3g, Stimate, Meox1, Acot8, Cubn, Dlc1, Zcchc8, Gpr4, Tnfrsf1b, Myo9b, Prex2,
Myct1, Strc, Gypc, Fcrl2, Palm, Fibin, Rab11b, Arid5a, Kmt2e, Acrv1, Adamts13, Amotl2, Ptprb, Hsp90ab1, Gfpt2, Per1, Frg2f1, Ets2, Slc7a7, Rtn1, Akap12, Lims2, Inhbb, Bub3, Atf7ip,
Etv1, Chd5, Setdb2, Mrpl39, Oog2, Itprip, Tgif2lx1, Cxcl12, Ebna1bp2, 4933427D14Rik, Ankrd24, Ccrl2, Cimip1, Rsf1, Snrpf, Pramel17, Pkn3, Klhl15, Mrps2, Tmigd3, 4921504E06Rik, Ikzf1, Hdac11, Synpo2l, Tbx2,
Nos3, Lpcat4, Robo4, Aamdc, Krtap10-4, Avpr2, Kank3, Ap2b1, Utrn, Tut4, Pls3, Myo5a, Ano2, Pakap, Cep164, Oog4, Wnk3, Liph, Krtap10-10, Thbd, Apol9a, Marchf7, Stk38l, Atxn7l3, Nlrp14,
Tdg, Kif20b, Gnb3, Fam110d, Vil1, Igf2, Ramp2, Prg2, Klhl3, Sirt3, Rapgef3, Palld, Arhgef40, Ttc38, Kmt2b, Oog3, Hmox2, Setd5, Lingo1, Il18rap, Glyctk, Dll1, Ptpdc1, Lrp1, Zfp36,
Fam124b, Egfl7, Mios, Pigq, Tmem255b, Prxl2c, Mrgprd, Prr29, Trmt44, Mapre3, Pramel11, Kcnq3, Neurog3, Clptm1l, Spaar, Zbtb46, Tm6sf1, Ppp2r5e, Tmem273, Fes, Spmap2l, Maff, Ch25h, Erg, Fmnl1,
Ecscr, Pxn, Clec5a, Smyd3, Or5b3, Clec1a, C87499, Aggf1, Pdcd1lg2, Ptp4a2, Rbms2, Ranbp1, Zfp639, Thsd7a, Mllt1, Hipk3, Tcf4, Hpcal1, Cox4i2, Sp110, Asxl1, Crnkl1, Macroh2a1, Bex4, Qtgal,
Faim2, Espnl, Trim2, Imp3, Ercc6, Papolg, Shroom4, Gpsm1, Tmem268, Sec31b, Csf2ra, Yy1, Pcca, Krtap5-2, Wscd1, Pcsk7, Mrc1, Hnrnpc, Rasgrf2, Vegfc, Cyb5r3, Tatdn3, Nt5c1b, Trmt2a, Fam107a,
Pard6g, Rhod, Gprin2, Limd1, Gpr22, Rslcan18, Mmp13, Ptprz1, Pde4d, Kif7, Mei1, Wsb2, Pde4c, Luzp1, C130073F10Rik, Or5b113, Esam, Rgs22, Bend3, Cyp4f40, Adra2c, Gas7, Myh9, Sh2d7, Dipk1a,
Prune2, Pramel12, Rapgefl1, Tnp2, Zfp956, B3gnt5, Or4m1, Mogat1, Il6, Tcf15, Vezt, Apol11a, Pdyn, Isyna1, Gins2, Bhlhe40, Dnmt1, Tex36, Itprid1, T, Map3k11, Zfp451, Zdhhc21, Ccdc146, Sirt1,
Fabp4, Serpina1e, Acot10, H6pd, Bnc2, Nsmce4a, Pkd1l3, Afap1l1, Or2f1, Parp10, Mid2, Slc17a8, 4930544D05Rik, Krt84, Denr, Exoc5, Rasip1, C1qtnf1, Evc, Tubb5, Mrtfb, Apol11b, Ppp1r16b, Pcx, Frmd3,
Hapln2, Stxbp1, Ngrn, Ncor1, Thop1, Nr4a1, Eif4g3, Dnajc12, Snupn, Pramel55, Ggt5, Lpar2, Gba1, Vcp, Kcnip2, Fbxl5, Mlh1, Map1b, Or5b111, Rnf122, Otud7b, Plat, Ptrhd1, Gjc2, Pierce1,
Flt1, Spindoc, Ptprr, Ankrd53, Adamts4, Rasa4, C87977, Dll4, Pcdha8, Adgrf5, Dnase1l3, Acsl3, Nid1, Oog1, Btaf1, Map2k1, Drc1, Enpep, Gata2, Cab39l, Pmepa1, Cables1, Ttc17, Card10, Htra4,
Usp6nl, Cpt1c, Postn, Grip2, Prss58, Arhgap23, Enoph1, Tmcc2, Cdh5, Pramel13, Hectd1, Foxi1, Zfp941, Ifitm1, Slc6a9, Pdzrn3, Zfp78, Dusp10, Alg5, Osbp, Zkscan7, Sh2d3c, Abi3, Zmym4, Lcn6,
Or5b108, Or7a42, Ifitm6, Sucla2, Elfn1, Tufm, Ifi44l, Rad50, Prss37, Pou5f1, Carhsp1, Or7a38, Jakmip1, Sh3bp1, Ceacam9, Lipf, Rbp7, Pkig, Dnajc5g, Stom, Klf2, Cd79b, Pcdha7, Or5b97, Phc1,
Bicdl2, Lonrf3, Tmem39b, Rbpms, Sox18, Lypd6, Ddhd1, Psmg4, Nmnat2, Peli1, Vwf, Foxc1, Mro, Cyp4f14, Rgcc, BC061212, Npdc1, Smim10l2a, Fam3c, Sidt1, Slco4a1, Ccr1, She, Mapk8ip1, Garnl3,
Synj2, Htra2, Ptov1, Gata6, Glra2, Or6s1, Ccr1l1, Ddx55, Dop1b, Gzma, Slc17a7, Lta, Nfatc2ip, Baz2b, Slc14a2, Lmx1a, Atrip, Cped1, Or2f1b, Zfy2, Tnpo2, Ssh1, Wdfy1, Trappc5, Scarb1,
Pramel39-ps, Kcnn2, Serf1, Fam162b, Gja4, Neurl4, Exosc8, Commd5, Stat4, Cst9, Ythdf2, BC055324, Cnga1, Ugp2, Krt6b, Ptp4a1, Crip2, Atp11c, Krtap27-1, Slc12a5, Pramel6, Trib1, Rag2, Pmp22, Mpzl2,
Clec14a, Zfy1, Abca4, Tspan7, Smarcb1, Erc2, Rtel1, Chrdl1, Paxbp1, Clcn5, Msx1, Bambi, Or4x12, Nrn1, Axin1, Ldb2, Tbca, Plekhb2, Adcy4, Ralgds, Avpr1a, Snai1, Dram1, Cep170, Septin9,
Rpgrip1, Sec24d, Plch1, Sema3d, Sostdc1, Shroom1, Nucb2, Pomgnt1, Slc12a8, Rabac1, Nfkbib, Igdcc3, Zscan26, Icam1, Donson, Aldh1a2, Hapln3, Nr5a2, Jak3, F8, Aldh3a1, Cygb, Spry1, Gls, Sphk1,
Amot, Syf2, Map4k4, Col12a1, Ubr2, Or5b101, Spaca3, Scd2, Zcchc9, Tnfaip3, Cyp4f15, Hmgb1, Chd3, Pdha1, Tg, Araf, Mapk11, Tbc1d22b, Srgn, Flnb, Limch1, Ripor2, Stmn1, Prss23, Hyal2,
Dipk2b, Nck2, Srxn1, Clpb, Nr2e1, Kif17, Vps54, Qser1, Esr2, Dusp6, Or5b102, Fbxo38, Ndrg2, Kcnj4, Armc3, Shank3, Sec13, Plekhh1, Nfasc, Serpina1a, Plekhg1, Bola2, Ccl24, Col18a1, Ranbp3,
Tescl, Efhc2, Or5b100, Dpp10, Ptpra, Rgs12, Arhgap27, Ctf1, Nexmif, Dlx1, Mtus2, Pcdh12, Sh2b1, St6galnac3, Rem1, Sorbs2, Or13g1, Exoc3l2, Spns2, Slc22a5, Specc1, Btbd8, Smarcd1, Cnrip1, Il25,
Lmo4, A2m, Pinlyp, Slc39a5, Cln5, Krtap12-1, Loxhd1, Sparcl1, Tcf12, Cbx2, Btbd3, Rgs20, Wiz, Or5b99, Tek, Hfm1, Arhgap9, Pramel1, Ahnak2, S1pr1, Ctnnbl1, Eaf1, Evl, Dhh, Serpinb6d,
Socs1, Olfm1, Fah, Pkia, Phyhip, Cops7b, Pramel7, Nadk, Anapc4, Kctd1, Osbpl6, Lrrc32, Zc3h7a, Cebpd, Dnah9, Cep112, Adgrf3, Myom3, Senp3, Rassf1, Or2c1, Krt1, Scarf1, Ptk2b, Nostrin,
Nes, Adamts7, Egfl8, Adgrg1, Sgpl1, Pkdcc, Osbpl5, Tgif2lx2, Serpina1d, Socs2, Slc22a21, Nrbp2, Nxnl2, Caskin2, Cplane1, Cnmd, Pramel52-ps, Tspan31, Cyyr1, Epn3, Chst2, Zng1, B3gat3, Sirt6, Cadm3,
Bdkrb2, Pcdhga4, Ccdc124, Filip1, Gjc3, Gja8, Pcnx2, Cdk14, Serpinb6e, Adgrl4, Spidr, Slc10a6, Or4x18, Tmc5, Aif1l, Mcts1, Lrrc34, Sox7, Rapgef5, Ppm1f, Lyl1, Crmp1, Fbxl7, Ccdc85b, Hrnr,
Ryr1, Olfml3, Tbrg1, Inpp5d, Csmd2, Stard8, Cntn5, Oc90, Nr4a3, B4galt2, Ccm2l, Sntg2, Pebp4, Snrk, Fam107b, Sufu, Gsap, Foxf1, Cdkal1, Syap1, Ncald, Klk9, Pmch, Klf4, Rnase6,
Pkp4, Gns, Adgrl2, Dcun1d4, Or5b109, Plvap, Pdgfb, Eeig1, Trp53i11, Sgk2, Coq2, Efnb2, Ptprn, Or4x15, Or5b112, Eva1c, Cstdc2, Elmo1, Hdac7, Sphk2, Cherp, Gpr162, Gng11, Hlx, Jagn1,
Mapkbp1, Atp13a5, Shank2, Cx3cl1, Dok7, Apol10a, Pecam1, Pitpnm2, Cracdl
